# Activation of the phototransduction cascade

Organism: Rattus norvegicus
Source: Reactome, Enrichment Map gene sets
Note: members projected from human orthologs

Genes (9):
- Cnga1 (cyclic nucleotide gated channel subunit alpha 1)
- Pde6b (phosphodiesterase 6B)
- Pde6g (phosphodiesterase 6G)
- Gnat1 (G protein subunit alpha transducin 1)
- Gngt1 (G protein subunit gamma transducin 1)
- Rho (rhodopsin)
- Gnb1 (G protein subunit beta 1)
- Pde6a (phosphodiesterase 6A)
- Cngb1 (cyclic nucleotide gated channel subunit beta 1)

Identifier: R-RNO-2485179.1
